Pathway: Ponatinib Inhibition of BCR-ABL
Species: Mus musculus
Database: PathWhiz, Enrichment Map gene sets
Identifier: PW032598
Note: members projected from human orthologs

Genes (17):
- Jak2 (Janus kinase 2)
- Sos1 (SOS Ras/Rac guanine nucleotide exchange factor 1)
- Crkl (Crk like proto-oncogene, adaptor protein)
- Skp2 (S-phase kinase-associated protein 2)
- Pik3r1 (phosphoinositide-3-kinase regulatory subunit 1)
- Bad (BCL2-associated agonist of cell death)
- Mdm2 (MDM2 proto-oncogene)
- Trp53 (transformation related protein 53)
- Grb2 (growth factor receptor bound protein 2)
- Mtor (mechanistic target of rapamycin kinase)
- Bcl2l1 (BCL2-like 1)
- Cdkn1b (cyclin dependent kinase inhibitor 1B)
- Cbl (Cbl proto-oncogene)
- Stat5a (signal transducer and activator of transcription 5A)
- Myc (Myc proto-oncogene, bHLH transcription factor)
- Gab2 (growth factor receptor bound protein 2-associated protein 2)
- Crk (Crk proto-oncogene, adaptor protein)
